# GOBP_ANTIVIRAL_INNATE_IMMUNE_RESPONSE

Organism: Homo sapiens
Source: MSigDB 2026.2.Hs, GO biological process

antiviral innate immune response

Members (99):
- AKAP1 (A-kinase anchoring protein 1)
- APOBEC3F (apolipoprotein B mRNA editing enzyme catalytic subunit 3F)
- APOBEC3G (apolipoprotein B mRNA editing enzyme catalytic subunit 3G)
- ATAD3A (ATPase family AAA domain containing 3A)
- CARD8 (caspase recruitment domain family member 8)
- CGAS (cyclic GMP-AMP synthase)
- CLPB (ClpB family mitochondrial disaggregase)
- CXCL10 (C-X-C motif chemokine ligand 10)
- DHX15 (DEAH-box helicase 15)
- DHX16 (DEAH-box helicase 16)
- DHX35 (DEAH-box helicase 35)
- DHX58 (DExH-box helicase 58)
- DUOX1 (dual oxidase 1)
- DUS2 (dihydrouridine synthase 2)
- EIF2AK2 (eukaryotic translation initiation factor 2 alpha kinase 2)
- GBP2 (guanylate binding protein 2)
- GBP5 (guanylate binding protein 5)
- HDAC6 (histone deacetylase 6)
- HERC5 (HECT and RLD domain containing E3 ubiquitin protein ligase 5)
- HERC6 (HECT and RLD domain containing E3 ubiquitin protein ligase family member 6)
- IFIH1 (interferon induced with helicase C domain 1)
- IFIT1 (interferon induced protein with tetratricopeptide repeats 1)
- IFIT1B (interferon induced protein with tetratricopeptide repeats 1B)
- IFIT2 (interferon induced protein with tetratricopeptide repeats 2)
- IFIT3 (interferon induced protein with tetratricopeptide repeats 3)
- IFIT5 (interferon induced protein with tetratricopeptide repeats 5)
- IRF3 (interferon regulatory factor 3)
- KAT2A (lysine acetyltransferase 2A)
- MARCHF2 (membrane associated ring-CH-type finger 2)
- MAVS (mitochondrial antiviral signaling protein)
- MBL2 (mannose binding lectin 2)
- MID2 (midline 2)
- MORC3 (MORC family CW-type zinc finger 3)
- MX1 (MX dynamin like GTPase 1)
- MYO1F (myosin IF)
- NCK1 (NCK adaptor protein 1)
- NLRP1 (NLR family pyrin domain containing 1)
- NLRP6 (NLR family pyrin domain containing 6)
- NMB (neuromedin B)
- NMBR (neuromedin B receptor)
- OAS1 (2'-5'-oligoadenylate synthetase 1)
- OAS2 (2'-5'-oligoadenylate synthetase 2)
- OAS3 (2'-5'-oligoadenylate synthetase 3)
- OASL (2'-5'-oligoadenylate synthetase like)
- OTUD4 (OTU deubiquitinase 4)
- PBLD (phenazine biosynthesis like protein domain containing)
- PDE12 (phosphodiesterase 12)
- PHB1 (prohibitin 1)
- PHB2 (prohibitin 2)
- PML (PML nuclear body scaffold)
- PRKRA (protein activator of interferon induced protein kinase EIF2AK2)
- RELA (RELA proto-oncogene, NF-kB subunit)
- RIGI (RNA sensor RIG-I)
- RNF135 (ring finger protein 135)
- RPSA (ribosomal protein SA)
- SENP7 (SUMO specific peptidase 7)
- SERINC3 (serine incorporator 3)
- SERINC5 (serine incorporator 5)
- SMARCA5 (SNF2 related chromatin remodeling ATPase 5)
- STING1 (stimulator of interferon response cGAMP interactor 1)
- SYK (spleen associated tyrosine kinase)
- TBK1 (TANK binding kinase 1)
- TMEM120A (transmembrane protein 120A)
- TNF (tumor necrosis factor)
- TRAF3 (TNF receptor associated factor 3)
- TRAF3IP3 (TRAF3 interacting protein 3)
- TRAF6 (TNF receptor associated factor 6)
- TRIM10 (tripartite motif containing 10)
- TRIM11 (tripartite motif containing 11)
- TRIM13 (tripartite motif containing 13)
- TRIM14 (tripartite motif containing 14)
- TRIM15 (tripartite motif containing 15)
- TRIM21 (tripartite motif containing 21)
- TRIM25 (tripartite motif containing 25)
- TRIM26 (tripartite motif containing 26)
- TRIM27 (tripartite motif containing 27)
- TRIM28 (tripartite motif containing 28)
- TRIM31 (tripartite motif containing 31)
- TRIM32 (tripartite motif containing 32)
- TRIM35 (tripartite motif containing 35)
- TRIM5 (tripartite motif containing 5)
- TRIM59 (tripartite motif containing 59)
- TRIM6 (tripartite motif containing 6)
- TRIM62 (tripartite motif containing 62)
- TRIM65 (tripartite motif containing 65)
- TRIM7 (tripartite motif containing 7)
- TRIM8 (tripartite motif containing 8)
- UAP1 (UDP-N-acetylglucosamine pyrophosphorylase 1)
- UBE2N (ubiquitin conjugating enzyme E2 N)
- UBE2W (ubiquitin conjugating enzyme E2 W)
- UBL7 (ubiquitin like 7)
- USP18 (ubiquitin specific peptidase 18)
- USP20 (ubiquitin specific peptidase 20)
- USP44 (ubiquitin specific peptidase 44)
- USP7 (ubiquitin specific peptidase 7)
- ZBP1 (Z-DNA binding protein 1)
- ZDHHC1 (zDHHC palmitoyltransferase 1)
- ZDHHC11 (zDHHC palmitoyltransferase 11)
- ZDHHC11B (zDHHC palmitoyltransferase 11B (putative))

Exact source: GO:0140374
